iliac artery endothelium
Homo sapiens, Harmonizome dataset TISSUES Text-mining Tissue Protein Expression Evidence Scores

Set type: tissue
Association: protein-tissue associations from automated text-mining of biomedical literature
Measurement: association by text-mining

Genes (18):
- HOXD3 (homeobox D3)
- HOXA10 (homeobox A10)
- HOXD9 (homeobox D9)
- HOXA9 (homeobox A9)
- PTGIR (prostaglandin I2 receptor)
- SELE (selectin E)
- COL1A2 (collagen type I alpha 2 chain)
- PDGFB (platelet derived growth factor subunit B)
- ICAM1 (intercellular adhesion molecule 1)
- MUC4 (mucin 4, cell surface associated)
- IL1B (interleukin 1 beta)
- ESAM (endothelial cell adhesion molecule)
- VCAM1 (vascular cell adhesion molecule 1)
- F8 (coagulation factor VIII)
- IL10 (interleukin 10)
- CXCL8 (C-X-C motif chemokine ligand 8)
- SELP (selectin P)
- NOS3 (nitric oxide synthase 3)
